microRNA: hsa-miR-7704
Species: Homo sapiens
Database: DIANA-TarBase v9

Targets supported by PAR-CLIP (2):
- ACE2 (angiotensin converting enzyme 2)
- DGAT1 (diacylglycerol O-acyltransferase 1)

Targets supported by qCLASH (7):
- BRAP (BRCA1 associated protein)
- DDX54 (DEAD-box helicase 54)
- HIC1 (HIC ZBTB transcriptional repressor 1)
- HMX3 (H6 family homeobox 3)
- LSM4 (LSM4 homolog, U6 small nuclear RNA and mRNA degradation associated)
- SELENOS (selenoprotein S)
- WNT7A (Wnt family member 7A)
